Organism: Drosophila melanogaster
Source: Gene Ontology annotations
Aspect: biological process
Evidence codes: IMP mutant phenotype

Genes annotated directly (1):
- Sh (Shaker): involved in, IMP PMID:27487216

Further genes annotated to more specific terms (1):
Hsc70-5

GO term: positive regulation of membrane potential
Any process that activates or increases the frequency, rate or extent of establishment or extent of a membrane potential, the electric potential existing across any membrane arising from charges in the membrane itself and from the charges present in the media on either side of the membrane.
Identifier: GO:0045838
Synonyms: elevation of membrane potential; up regulation of membrane potential; up-regulation of membrane potential; upregulation of membrane potential
Parent terms: is a regulation of membrane potential
Child terms with annotated genes: positive regulation of mitochondrial membrane potential (1)
